# Polo-like kinase mediated events

Organism: Homo sapiens
Source: Harmonizome dataset Reactome Pathways 2014
Set type: pathway

Genes (16):
CDC25C, PKMYT1, CDC25A, RBBP4, CCNB2, MYBL2, EP300, WEE1, LIN52, PLK1, FOXM1, CENPF, LIN37, LIN54, LIN9, CCNB1

Link: http://www.reactome.org/PathwayBrowser/#/R-HSA-156711
